Organism: Homo sapiens
Source: Harmonizome dataset DisGeNET Gene-Phenotype Associations
Set type: phenotype
Association: gene-phenotype associations curated from genetic association studies
Measurement: genetic association by data aggregation from genome-wide association and other genetic association studies

Genes (8):
LXN, PPP2R5C, AURKA, RPS3, PPP2R2A, CKAP5, KIF11, PPP2R5E

Set: Chromosomal Instability
abnormalities of DNA metabolism, DNA repair, cell-cycle governance, or control of apoptosis that increase the probability that whole chromosomes or pieces of chromosomes are gained or lost during cell division, resulting in an imbalance in the number of chromosomes per cell (aneuploidy) and an enhanced rate of loss of heterozygosity (Mammalian Phenotype Ontology, MP_0008866)
Link: https://www.disgenet.org/browser/0/1/0/C1257806
